positive regulation of transcription of Notch receptor target (GO:0007221)
Homo sapiens, miEAA, GO Annotations indirect mature

microRNAs (163):
hsa-miR-4477b, hsa-miR-485-3p, hsa-miR-335-3p, hsa-miR-1255b-2-3p, hsa-miR-3714, hsa-miR-4755-5p, hsa-miR-1179, hsa-miR-6811-5p, hsa-miR-3923, hsa-miR-557, hsa-miR-4753-3p, hsa-miR-34a-5p, hsa-miR-129-5p, hsa-miR-10b-5p, hsa-miR-5696, hsa-miR-497-5p, hsa-miR-30c-5p, hsa-miR-4793-5p, hsa-miR-627-3p, hsa-miR-6833-3p, hsa-miR-197-3p, hsa-miR-4760-5p, hsa-miR-5088-3p, hsa-miR-4424, hsa-miR-204-5p,
hsa-miR-1910-3p, hsa-miR-3064-3p, hsa-miR-548h-3p, hsa-miR-130b-5p, hsa-miR-3140-3p, hsa-miR-548ah-5p, hsa-miR-7157-5p, hsa-miR-208b-5p, hsa-miR-452-3p, hsa-miR-3622b-3p, hsa-miR-335-5p, hsa-miR-6868-3p, hsa-miR-4310, hsa-miR-548bb-3p, hsa-miR-320a-3p, hsa-miR-579-3p, hsa-miR-30a-5p, hsa-miR-30d-5p, hsa-miR-3622a-3p, hsa-miR-3680-3p, hsa-miR-139-5p, hsa-miR-490-3p, hsa-miR-92a-3p, hsa-miR-519e-5p, hsa-miR-1272,
hsa-miR-133a-3p, hsa-miR-5695, hsa-miR-4693-5p, hsa-miR-4429, hsa-miR-6715b-3p, hsa-miR-146a-5p, hsa-miR-124-3p, hsa-miR-5003-3p, hsa-miR-144-3p, hsa-miR-4715-3p, hsa-miR-4318, hsa-miR-3605-3p, hsa-miR-208a-5p, hsa-miR-181a-5p, hsa-miR-1277-3p, hsa-miR-6077, hsa-miR-424-5p, hsa-miR-15b-5p, hsa-miR-23b-3p, hsa-miR-410-3p, hsa-miR-4291, hsa-miR-326, hsa-miR-186-5p, hsa-miR-548z, hsa-miR-499b-3p,
hsa-miR-3682-3p, hsa-miR-4742-5p, hsa-miR-320b, hsa-miR-6814-5p, hsa-miR-8061, hsa-miR-505-3p, hsa-miR-218-5p, hsa-miR-2467-3p, hsa-miR-34c-5p, hsa-miR-5684, hsa-miR-5196-3p, hsa-miR-6765-3p, hsa-miR-6838-5p, hsa-miR-4768-5p, hsa-miR-296-5p, hsa-miR-32-5p, hsa-miR-545-3p, hsa-miR-18a-5p, hsa-miR-363-3p, hsa-miR-3133, hsa-miR-515-5p, hsa-miR-205-5p, hsa-miR-320c, hsa-miR-4679, hsa-miR-619-3p,
hsa-miR-935, hsa-miR-5006-3p, hsa-miR-651-3p, hsa-let-7b-5p, hsa-miR-519d-5p, hsa-miR-34b-3p, hsa-miR-30a-3p, hsa-miR-30e-3p, hsa-miR-4474-3p, hsa-miR-18a-3p, hsa-miR-30d-3p, hsa-miR-6809-3p, hsa-miR-548c-3p, hsa-miR-499a-3p, hsa-miR-4468, hsa-miR-195-5p, hsa-miR-548d-3p, hsa-miR-16-5p, hsa-miR-30b-5p, hsa-miR-4446-5p, hsa-miR-449a, hsa-miR-155-5p, hsa-miR-211-5p, hsa-miR-507, hsa-miR-181c-5p,
hsa-miR-375-3p, hsa-miR-302f, hsa-miR-367-3p, hsa-miR-200b-3p, hsa-miR-15a-5p, hsa-miR-9-3p, hsa-miR-6815-3p, hsa-miR-5585-3p, hsa-miR-6809-5p, hsa-miR-664b-3p, hsa-miR-153-5p, hsa-miR-4774-5p, hsa-miR-24-3p, hsa-miR-25-3p, hsa-miR-576-3p, hsa-miR-623, hsa-miR-30e-5p, hsa-miR-892a, hsa-miR-101-3p, hsa-miR-200c-3p, hsa-miR-561-3p, hsa-miR-6511b-5p, hsa-miR-6761-3p, hsa-miR-3609, hsa-miR-92b-3p,
hsa-miR-2681-5p, hsa-miR-548ac, hsa-miR-450b-5p, hsa-miR-4708-3p, hsa-miR-6511a-5p, hsa-miR-320d, hsa-miR-7-5p, hsa-miR-27b-3p, hsa-miR-532-5p, hsa-miR-32-3p, hsa-miR-539-3p, hsa-miR-9-5p, hsa-miR-193b-5p
